Organism: Canis lupus familiaris
Source: Gene Ontology annotations
Aspect: biological process
Evidence codes: IBA biological aspect of ancestor; IEA electronic annotation

Genes annotated directly (4):
- CD3D (CD3 delta subunit of T-cell receptor complex): involved in, IBA; IEA
- CD3E (CD3 epsilon subunit of T-cell receptor complex): involved in, IBA; IEA
- CD3G (CD3 gamma subunit of T-cell receptor complex): involved in, IBA; IEA
- ZAP70 (zeta chain of T cell receptor associated protein kinase 70): involved in, IEA

GO term: positive thymic T cell selection
The process of sparing immature T cells in the thymus which react with self-MHC protein complexes with low affinity levels from apoptotic death.
Identifier: GO:0045059
Synonyms: positive thymic T lymphocyte selection; positive thymic T-cell selection; positive thymic T-lymphocyte selection
Parent terms: is a positive T cell selection; is a thymic T cell selection
